Mixed phenotype acute leukemia ORPHA:530995
Homo sapiens, Enrichr library Orphanet Augmented 2021

Set type: genes associated with a disease
Resource: http://www.orphadata.org/

Genes (102):
- AGO3 (argonaute RISC catalytic component 3)
- ANKHD1 (ankyrin repeat and KH domain containing 1)
- ARID1A (AT-rich interaction domain 1A)
- ARID1B (AT-rich interaction domain 1B)
- ARID4A (AT-rich interaction domain 4A)
- ASH1L (ASH1 like histone lysine methyltransferase)
- ATAD2B (ATPase family AAA domain containing 2B)
- ATF7IP (activating transcription factor 7 interacting protein)
- ATM (ATM serine/threonine kinase)
- ATXN7 (ataxin 7)
- BAZ2B (bromodomain adjacent to zinc finger domain 2B)
- BICRAL (BICRA like chromatin remodeling complex associated protein)
- BLTP1 (bridge-like lipid transfer protein family member 1)
- BOD1L1 (biorientation of chromosomes in cell division 1 like 1)
- BPTF (bromodomain PHD finger transcription factor)
- BRAF (B-Raf proto-oncogene, serine/threonine kinase)
- BRD10 (bromodomain containing 10)
- CENPC (centromere protein C)
- CEP350 (centrosomal protein 350)
- CHD2 (chromodomain helicase DNA binding protein 2)
- CNTRL (centriolin)
- CREBBP (CREB binding lysine acetyltransferase)
- DDHD1 (DDHD domain containing 1)
- DMTF1 (cyclin D binding myb like transcription factor 1)
- DYRK1A (dual specificity tyrosine phosphorylation regulated kinase 1A)
- EP300 (EP300 lysine acetyltransferase)
- EPC1 (enhancer of polycomb 1)
- FLT3 (fms related receptor tyrosine kinase 3)
- FRYL (FRY like transcription coactivator)
- GATAD2B (GATA zinc finger domain containing 2B)
- HEATR5B (HEAT repeat containing 5B)
- HECTD4 (HECT domain E3 ubiquitin protein ligase 4)
- HELB (DNA helicase B)
- HELZ (helicase with zinc finger)
- HERC1 (HECT and RLD domain containing E3 ubiquitin protein ligase family member 1)
- HIPK1 (homeodomain interacting protein kinase 1)
- HMBOX1 (homeobox containing 1)
- INO80D (INO80 complex subunit D)
- JMJD1C (jumonji domain containing 1C)
- KANSL1 (KAT8 regulatory NSL complex subunit 1)
- KAT6A (lysine acetyltransferase 6A)
- KAT6B (lysine acetyltransferase 6B)
- KMT2A (lysine methyltransferase 2A)
- KMT2C (lysine methyltransferase 2C)
- KMT2E (lysine methyltransferase 2E (inactive))
- LRRC37A2 (leucine rich repeat containing 37 member A2)
- LRRC37A4P (leucine rich repeat containing 37 member A4, pseudogene)
- LRRC37B (leucine rich repeat containing 37B)
- MARF1 (meiosis regulator and mRNA stability factor 1)
- MDM4 (MDM4 regulator of p53)
- MED13L (mediator complex subunit 13L)
- MSL2 (MSL complex subunit 2)
- MYCBP2 (MYC binding protein 2)
- NAIP (NLR family apoptosis inhibitory protein)
- NIPBL (NIPBL cohesin loading factor)
- NKTR (natural killer cell triggering receptor)
- NPIPB4 (nuclear pore complex interacting protein family member B4)
- NR2C2 (nuclear receptor subfamily 2 group C member 2)
- NSD3 (nuclear receptor binding SET domain protein 3)
- PAN3 (poly(A) specific ribonuclease subunit PAN3)
- PARP15 (poly(ADP-ribose) polymerase family member 15)
- PCF11 (PCF11 cleavage and polyadenylation factor subunit)
- PDS5B (PDS5 cohesin associated factor B)
- PHC3 (polyhomeotic homolog 3)
- PHF3 (PHD finger protein 3)
- PHIP (PHIP subunit of CUL4-Ring ligase complex)
- PIKFYVE (phosphoinositide kinase, FYVE-type zinc finger containing)
- PNISR (PNN interacting serine and arginine rich protein)
- POGZ (pogo transposable element derived with ZNF domain)
- POU2F1 (POU class 2 homeobox 1)
- PRDM2 (PR/SET domain 2)
- PRKCB (protein kinase C beta)
- RBM33 (RNA binding motif protein 33)
- RC3H1 (ring finger and CCCH-type domains 1)
- REL (REL proto-oncogene, NF-kB subunit)
- SEMA4D (semaphorin 4D)
- SETD2 (SET domain containing 2, histone lysine methyltransferase)
- SETX (senataxin)
- SHPRH (SNF2 histone linker PHD RING helicase)
- SMCHD1 (structural maintenance of chromosomes flexible hinge domain containing 1)
- SMG1 (SMG1 nonsense mediated mRNA decay associated PI3K related kinase)
- SON (SON DNA and RNA binding protein)
- SPEN (spen family transcriptional repressor)
- SZT2 (SZT2 subunit of KICSTOR complex)
- TAF1 (TATA-box binding protein associated factor 1)
- TET2 (tet methylcytosine dioxygenase 2)
- TNRC6B (trinucleotide repeat containing adaptor 6B)
- TNRC6C (trinucleotide repeat containing adaptor 6C)
- UBN2 (ubinuclein 2)
- USF3 (upstream transcription factor family member 3)
- USP34 (ubiquitin specific peptidase 34)
- VPS13B (vacuolar protein sorting 13 homolog B)
- VPS13C (vacuolar protein sorting 13 homolog C)
- ZBTB37 (zinc finger and BTB domain containing 37)
- ZBTB44 (zinc finger and BTB domain containing 44)
- ZFC3H1 (zinc finger C3H1-type containing)
- ZMAT1 (zinc finger matrin-type 1)
- ZNF236 (zinc finger protein 236)
- ZNF292 (zinc finger protein 292)
- ZNF37BP (zinc finger protein 37B, pseudogene)
- ZNF493 (zinc finger protein 493)
- ZNF708 (zinc finger protein 708)
